amyloid fibril formation
Homo sapiens, Harmonizome dataset GO Biological Process Annotations 2025

The generation of amyloid fibrils, insoluble fibrous protein aggregates exhibiting beta sheet structure, from proteins. An example of this is seen when human RIP1 and RIP3 kinases form a heterodimeric functional amyloid signaling complex (PMID:22817896). (Gene Ontology, GO_1990000)

Link: http://amigo.geneontology.org/amigo/term/GO:1990000
Set type: biological process
Association: gene-biological process associations from curated gene annotations
Measurement: association by literature curation

Genes (27):
CDSN, CDKN2A, RIPK1, SNCA, APP, B2M, SIAH1, RIPK3, NUP153, CHAMP1, NAT8, SERF1A, FUS, IAPP, SIAH2, VHL, GSN, PRKN, MDM2, MAPT, CD36, FKBP1A, USP9X, TARDBP, FURIN,
BACE1, EMD
